microRNA set: Csmd1
Species: Mus musculus
Database: miEAA, miRTarBase mature

microRNAs (12):
- mmu-miR-343
- mmu-miR-204-5p
- mmu-miR-208a-5p
- mmu-miR-3095-5p
- mmu-miR-19b-3p
- mmu-miR-301b-3p
- mmu-miR-369-3p
- mmu-miR-3472
- mmu-miR-374b-5p
- mmu-miR-494-3p
- mmu-miR-697
- mmu-miR-211-5p
